Compound: PD192292
Species: Homo sapiens
Database: Probes & Drugs

Targets (4):
- SCN5A (sodium voltage-gated channel alpha subunit 5): biochemical pActivity 5.34; cellular pActivity 5.34
- SCN9A (sodium voltage-gated channel alpha subunit 9): cellular pActivity 7.75
- SCN7A (sodium voltage-gated channel alpha subunit 7): cellular pActivity 7.72
- SCN4A (sodium voltage-gated channel alpha subunit 4): cellular pActivity 7.08
